Organism: Homo sapiens
Source: Harmonizome dataset JASPAR Predicted Human Transcription Factor Targets 2025
Set type: transcription factor
Association: target gene-transcription factor associations predicted using known transcription factor binding site motifs
Measurement: association by computational motif search

Genes (94):
- PCK1 (phosphoenolpyruvate carboxykinase 1)
- H4C15 (H4 clustered histone 15)
- C1QTNF1 (C1q and TNF related 1)
- POTEB3 (POTE ankyrin domain family member B3)
- GPRASP2 (G protein-coupled receptor associated sorting protein 2)
- SLC2A5 (solute carrier family 2 member 5)
- CEACAM6 (CEA cell adhesion molecule 6)
- LDHAL6A (lactate dehydrogenase A like 6A)
- STAT5A (signal transducer and activator of transcription 5A)
- DMKN (dermokine)
- CASP14 (caspase 14)
- FAM186B (family with sequence similarity 186 member B)
- SPATA21 (spermatogenesis associated 21)
- OR13F1 (olfactory receptor family 13 subfamily F member 1)
- KNG1 (kininogen 1)
- PDE1A (phosphodiesterase 1A)
- TRIP4 (thyroid hormone receptor interactor 4)
- IL3 (interleukin 3)
- PPP3R1 (protein phosphatase 3 regulatory subunit B, alpha)
- VWA5B2 (von Willebrand factor A domain containing 5B2)
- PHLPP2 (PH domain and leucine rich repeat protein phosphatase 2)
- ZACN (zinc activated ion channel)
- OR2A12 (olfactory receptor family 2 subfamily A member 12)
- SP6 (Sp6 transcription factor)
- RETSAT (retinol saturase)
- DNM1 (dynamin 1)
- CDA (cytidine deaminase)
- GTF2E2 (general transcription factor IIE subunit 2)
- CLDN17 (claudin 17)
- IGFLR1 (IGF like family receptor 1)
- HAO1 (hydroxyacid oxidase 1)
- TOGARAM1 (TOG array regulator of axonemal microtubules 1)
- PCLAF (PCNA clamp associated factor)
- CCN3 (cellular communication network factor 3)
- PLPPR4 (phospholipid phosphatase related 4)
- G6PC1 (glucose-6-phosphatase catalytic subunit 1)
- RAD17 (RAD17 checkpoint clamp loader component)
- GUCA1ANB-GUCA1A (GUCA1ANB-GUCA1A readthrough)
- FMO4 (flavin containing dimethylaniline monoxygenase 4)
- WNT9B (Wnt family member 9B)
- STON1-GTF2A1L (STON1-GTF2A1L readthrough)
- SOAT1 (sterol O-acyltransferase 1)
- RNF182 (ring finger protein 182)
- CSAG1 (chondrosarcoma associated gene 1)
- SPC25 (SPC25 component of NDC80 kinetochore complex)
- APOBEC3H (apolipoprotein B mRNA editing enzyme catalytic subunit 3H)
- ADD1 (adducin 1)
- H3C7 (H3 clustered histone 7)
- EHD3 (EH domain containing 3)
- WNT3 (Wnt family member 3)
- SH2D4B (SH2 domain containing 4B)
- ITM2C (integral membrane protein 2C)
- RNASE13 (ribonuclease A family member 13 (inactive))
- FAM222A (family with sequence similarity 222 member A)
- PHYHIP (phytanoyl-CoA 2-hydroxylase interacting protein)
- ENDOG (endonuclease G)
- FOXP2 (forkhead box P2)
- MPZL2 (myelin protein zero like 2)
- EXOSC2 (exosome component 2)
- SOD1 (superoxide dismutase 1)
- CER1 (cerberus 1, DAN family BMP antagonist)
- AGXT (alanine--glyoxylate aminotransferase)
- MMAB (metabolism of cobalamin associated B)
- LGMN (legumain)
- EFCAB12 (EF-hand calcium binding domain 12)
- SLC25A32 (solute carrier family 25 member 32)
- LSAMP (limbic system associated membrane protein)
- PDPN (podoplanin)
- FCRL4 (Fc receptor like 4)
- PDHX (pyruvate dehydrogenase complex component X)
- GALNT15 (polypeptide N-acetylgalactosaminyltransferase 15)
- ARL6IP5 (ARF like GTPase 6 interacting protein 5)
- MAGEA12 (MAGE family member A12)
- TCAIM (T cell activation inhibitor, mitochondrial)
- TRIM40 (tripartite motif containing 40)
- NUDT16L1 (nudix hydrolase 16 like 1)
- B3GALT1 (beta-1,3-galactosyltransferase 1)
- OR13C4 (olfactory receptor family 13 subfamily C member 4)
- OR13C3 (olfactory receptor family 13 subfamily C member 3)
- LBP (lipopolysaccharide binding protein)
- CACNA1A (calcium voltage-gated channel subunit alpha1 A)
- RALGAPA1 (Ral GTPase activating protein catalytic subunit alpha 1)
- IL2RB (interleukin 2 receptor subunit beta)
- TRIM49D2 (tripartite motif containing 49D2)
- THEM5 (thioesterase superfamily member 5)
- CYP3A43 (cytochrome P450 family 3 subfamily A member 43)
- AHSG (alpha 2-HS glycoprotein)
- GCSAML (germinal center associated signaling and motility like)
- DCAF13 (DDB1 and CUL4 associated factor 13)
- CD22 (CD22 molecule)
- TSPY10 (testis specific protein Y-linked 10)
- CD180 (CD180 molecule)
- MPP4 (MAGUK p55 scaffold protein 4)
- SMARCD3 (SWI/SNF related BAF chromatin remodeling complex subunit D3)

Gene list: NFIA
nuclear factor I/A. This gene encodes a member of the NF1 (nuclear factor 1) family of transcription factors. Multiple transcript variants encoding different isoforms have been found for this gene. [provided by RefSeq, Sep 2011] (NCBI Entrez Gene Database, 4774)
Link: https://ncbi.nlm.nih.gov/gene/4774
